# High-Functioning Autism

Organism: Homo sapiens
Source: Harmonizome dataset DisGeNET Gene-Disease Associations
Set type: disease
Association: gene-disease associations curated from genetic association studies
Measurement: genetic association by data aggregation from genome-wide association and other genetic association studies

Genes (14):
- EBNA1BP2 (EBNA1 binding protein 2)
- IL1RAPL1 (interleukin 1 receptor accessory protein like 1)
- CD38 (CD38 molecule)
- OXTR (oxytocin receptor)
- NUFIP2 (nuclear FMR1 interacting protein 2)
- OPN1SW (opsin 1, short wave sensitive)
- SYTL4 (synaptotagmin like 4)
- STX1A (syntaxin 1A)
- LRP1 (LDL receptor related protein 1)
- GABRB3 (gamma-aminobutyric acid type A receptor subunit beta3)
- SHANK1 (SH3 and multiple ankyrin repeat domains 1)
- TMEM187 (transmembrane protein 187)
- CNTNAP2 (contactin associated protein 2)
- SLC7A3 (solute carrier family 7 member 3)

Link: https://www.disgenet.org/browser/0/1/0/C3840214
